Organism: Homo sapiens
Source: Enrichr library Orphanet Augmented 2021
Set type: genes associated with a disease
Resource: http://www.orphadata.org/

Genes (101):
- SPDEF (SAM pointed domain containing ETS transcription factor)
- CKMT1B (creatine kinase, mitochondrial 1B)
- CLDN7 (claudin 7)
- S100A14 (S100 calcium binding protein A14)
- ENTPD2 (ectonucleoside triphosphate diphosphohydrolase 2)
- USH1C (USH1 protein network component harmonin)
- FXYD3 (FXYD domain containing ion transport regulator 3)
- USP43 (ubiquitin specific peptidase 43)
- SOWAHB (sosondowah ankyrin repeat domain family member B)
- ARHGEF16 (Rho guanine nucleotide exchange factor 16)
- LSR (lipolysis stimulated lipoprotein receptor)
- ARFGEF3 (ARFGEF family member 3)
- ESRP2 (epithelial splicing regulatory protein 2)
- BCAS1 (brain enriched myelin associated protein 1)
- SLC52A3 (solute carrier family 52 member 3)
- GJB3 (gap junction protein beta 3)
- RAP1GAP (RAP1 GTPase activating protein)
- OVOL2 (ovo like zinc finger 2)
- ITGB4 (integrin subunit beta 4)
- MISP (mitotic spindle positioning)
- AC007325
- C1orf210 (chromosome 1 open reading frame 210)
- KDF1 (keratinocyte differentiation factor 1)
- SCNN1A (sodium channel epithelial 1 subunit alpha)
- EPCAM (epithelial cell adhesion molecule)
- TMEM61 (transmembrane protein 61)
- KCNK1 (potassium two pore domain channel subfamily K member 1)
- BCO1 (beta-carotene oxygenase 1)
- MYH14 (myosin heavy chain 14)
- WWC1 (WW and C2 domain containing 1)
- PRSS22 (serine protease 22)
- RBBP8NL (RBBP8 N-terminal like)
- BSPRY (B-box and SPRY domain containing)
- LAD1 (ladinin 1)
- WNK2 (WNK lysine deficient protein kinase 2)
- SFN (stratifin)
- SOWAHA (sosondowah ankyrin repeat domain family member A)
- MAP7 (microtubule associated protein 7)
- TPD52 (tumor protein D52)
- KLK6 (kallikrein related peptidase 6)
- CGN (cingulin)
- OVOL1 (ovo like transcriptional repressor 1)
- NGEF (neuronal guanine nucleotide exchange factor)
- CAPN13 (calpain 13)
- HID1 (HID1 domain containing)
- ELF3 (E74 like ETS transcription factor 3)
- GRHL2 (grainyhead like transcription factor 2)
- EPN3 (epsin 3)
- EVPL (envoplakin)
- CDH1 (cadherin 1)
- CDS1 (CDP-diacylglycerol synthase 1)
- FAM110C (family with sequence similarity 110 member C)
- CRB3 (crumbs cell polarity complex component 3)
- MST1R (macrophage stimulating 1 receptor)
- ERBB3 (erb-b2 receptor tyrosine kinase 3)
- PRR15L (proline rich 15 like)
- PRSS8 (serine protease 8)
- ESRP1 (epithelial splicing regulatory protein 1)
- OR7E14P (olfactory receptor family 7 subfamily E member 14 pseudogene)
- CLDN4 (claudin 4)
- GRB7 (growth factor receptor bound protein 7)
- TJP3 (tight junction protein 3)
- MYO5B (myosin VB)
- PRR15 (proline rich 15)
- SMIM22 (small integral membrane protein 22)
- PLEKHA7 (pleckstrin homology domain containing A7)
- EHF (ETS homologous factor)
- GRIN1 (glutamate ionotropic receptor NMDA type subunit 1)
- TFF1 (trefoil factor 1)
- IL20RA (interleukin 20 receptor subunit alpha)
- TSPAN15 (tetraspanin 15)
- B3GNT3 (UDP-GlcNAc:betaGal beta-1,3-N-acetylglucosaminyltransferase 3)
- DDR1 (discoidin domain receptor tyrosine kinase 1)
- CNKSR1 (connector enhancer of kinase suppressor of Ras 1)
- CLDN3 (claudin 3)
- MYO5C (myosin VC)
- SPINT2 (serine peptidase inhibitor, Kunitz type 2)
- LLGL2 (LLGL scribble cell polarity complex component 2)
- MAL2 (mal, T cell differentiation protein 2)
- CBLC (Cbl proto-oncogene C)
- TSPAN1 (tetraspanin 1)
- SACK1H (scaffolding CK1 anchoring protein H)
- SDR16C5 (short chain dehydrogenase/reductase family 16C member 5)
- PCDH1 (protocadherin 1)
- ST14 (ST14 transmembrane serine protease matriptase)
- PKP3 (plakophilin 3)
- AP1M2 (adaptor related protein complex 1 subunit mu 2)
- ATP2C2 (ATPase secretory pathway Ca2+ transporting 2)
- SLC9A2 (solute carrier family 9 member A2)
- AGR2 (anterior gradient 2, protein disulphide isomerase family member)
- CAPN9 (calpain 9)
- EPB41L4B (erythrocyte membrane protein band 4.1 like 4B)
- CKMT1A (creatine kinase, mitochondrial 1A)
- RAB25 (RAB25, member RAS oncogene family)
- PLEKHH1 (pleckstrin homology, MyTH4 and FERM domain containing H1)
- BICDL2 (BICD family like cargo adaptor 2)
- COBL (cordon-bleu WH2 repeat protein)
- FA2H (fatty acid 2-hydroxylase)
- CAMSAP3 (calmodulin regulated spectrin associated protein family member 3)
- TMEM125 (transmembrane protein 125)
- RHOV (ras homolog family member V)

Gene set: Autosomal recessive spastic paraplegia type 35 ORPHA:171629
